# glial filament

Organism: Rattus norvegicus
Source: Gene Ontology annotations
Aspect: cellular component
Evidence codes: IDA direct assay

An intermediate filament composed of glial fibrillary acidic protein (GFAP) and found in astrocytes.

Genes annotated directly (1):
- Gsn (gelsolin): located in, IDA PMID:25744577

Identifier: GO:0097426
Parent terms: is a intermediate filament
